Organism: Mus musculus (genes given as human orthologs)
Source: Harmonizome dataset Allen Brain Atlas Adult Mouse Brain Tissue Gene Expression Profiles
Set type: tissue
Association: gene-tissue associations by differential expression of gene across tissues
Measurement: gene expression by in situ hybridization

High expression (585):
ANKRD27, HAPSTR1, ESR2, FOXO1, HENMT1, ARHGEF16, C11orf65, CCDC42, SPEM1, TMEM215, TFR2, OR14J1, NRXN1, AURKC, PEX5, TRHR, GPT2, IFT56, LSAMP, ERMAP, PCDH19, SVOPL, RRS1, RAB11B, CRIM1,
MFSD2A, FGF2, POMGNT2, MEMO1, SLC18A1, THRA, CHL1, TAF5L, ULBP1, PCDH18, SLC30A8, EID1, MSTN, RAG1, PIGM, SFSWAP, ZNF524, TRNT1, GADD45B, INO80, RFC5, SLC2A9, TUSC1, PLAGL1, SLC35A3,
GREB1, TMEM116, LGALS12, NPY2R, FLOT1, ECEL1, NR2F1, CDH4, RNF217, GSTZ1, MCAT, BST1, SLC22A25, BCLAF1, THBS3, BRINP3, HNF1B, LRRC25, ACAT1, GRIK5, GDF6, BTBD7, DYRK1A, GUCY2F, CPA3,
TOX3, CADM1, MET, LY6H, AAMP, MYLK3, CDC14B, EGLN2, WNT5A, SUMO2, ALDH6A1, PDCD4, YEATS2, ARTN, MAEL, NIBAN1, ANKMY2, RUNX3, GALNT16, ASTN1, ZMYND11, ERCC6L, UCN3, FAM111A, TMEM179,
ACKR3, PDE11A, MBTD1, CDH16, CALML4, ODAPH, HOOK1, TMEFF2, CABIN1, AP3D1, FCGR1A, ZSWIM1, ACVR2A, HP1BP3, PGRMC1, TMIE, SNRNP25, VPS54, SSR3, RP9, TYR, ANKRD42, IL2RG, MARCHF3, MFRP,
RIOK3, SLC52A2, COL25A1, SLC22A14, SPAG8, ESR1, PABPN1, GSDMA, ZNF205, NR2E1, RAB24, PRRX1, NUDT7, SNAP23, ZXDC, SMOC1, PTBP3, ZBTB34, ERLEC1, SCN5A, ESYT3, AP5M1, CCDC146, SLC31A2, UNC5D,
ZNF558, CCL24, SMAGP, MRPS5, ADCY6, ALKBH2, VEGFC, TRRAP, SLC11A1, ADAM2, STRC, RCN1, PAOX, BRINP2, NECAB2, EXD2, HPCAL4, MCOLN2, DPH2, SBF2, EFTUD2, FHIP1A, CCDC137, PCOLCE2, TOP3B,
VPS16, TMEM273, ARMH1, ACTG1, ALOXE3, ABR, PIAS4, EPS8L1, CFDP1, AUTS2, HARBI1, NPAS4, ARIH2, GABRB1, SLC25A43, GRIA1, FGA, CNOT7, CPNE2, IL17D, HEPH, FLVCR2, PRXL2C, MEAF6, LMAN2L,
INHA, NEO1, FNDC4, HMCN1, CR2, RYBP, HNRNPDL, MOXD1, DDOST, MC4R, DKK1, DNAJB11, MAP3K12, CD163, DSG1, IST1, CUL1, GRID1, MFGE8, ARF1, NRP2, PPP1R18, DCAF7, ULK4, CASZ1,
KLK5, PNCK, PCDHA4, HTR3A, KBTBD7, WFIKKN2, TM9SF2, GDF1, TPP2, EIF4E3, FKBP9, CDH13, RAD21, IRS2, DBN1, AMIGO3, ZNF638, SOX18, GATA3, REEP3, MRPL1, FBXO42, PDS5B, S100G, DDX25,
LYPD1, ADCY4, NPTX1, DLG4, SGCE, CACUL1, CCDC70, ZNF502, ZNF326, HES5, EXOC7, ZFAND2B, SLC44A4, ZKSCAN3, RBSN, GET4, CBX3, TRMT6, UBTF, TSSK2, OXTR, LHX2, P2RX7, OSTN, MAP3K6,
EIF2AK4, MDP1, CROCC, DISP3, ZFP92, PRM3, XPO7, RABGAP1L, WDR19, SYPL2, NLGN2, NOC2L, SMO, OPN1SW, TRIM26, PRR12, RSPH4A, PBXIP1, CCIN, CARTPT, AK2, PLAAT5, ATP2B4, RAB2A, TERT,
VPS51, MYBPC3, SACK1F, CTDSPL2, ACY1, SRPX, CEP70, DHRS4, PACS1, MACC1, PRLR, MRPS34, TMEM64, NLRP2, SLC5A3, RAD54L, TIMP2, DOCK7, CD300LF, TMEM237, NHSL1, LTBP4, SNRNP27, HAND1, DPY19L4,
ACADSB, ILF2, NEU3, CSE1L, GRHL1, SOCS2, CDK8, PNOC, FCER2, MRPL27, ANKRD29, PCDH8, CNIH3, CCDC154, EPCIP, SPATA6, RDH5, N4BP2, CPNE7, SDR9C7, CNKSR1, NXPH2, LILRB4, RASAL1, SPINK8,
TMEM9, ATAD2B, SYNCRIP, PAK3, CXCR5, ETS2, NCAM2, MTA2, GPS2, RBM5, MGMT, ZNF250, FAM124A, RAB3GAP2, SUPT6H, DPAGT1, CMTR1, MLLT11, KLHDC8B, AKAP3, CEP15, NLE1, PTPRN, RREB1, PLA2G2C,
KDM4B, MYLIP, TWF1, ACOT8, DDX17, FXYD1, KAT7, FGF17, PRKACB, EEFSEC, ANKLE2, PDLIM1, COX7A2, PRXL2A, CALR, POGLUT2, IZUMO3, GRIA2, FIZ1, PDLIM5, RGCC, SULF1, FOXA1, FYCO1, SERPINA7,
ADGRL3, DNER, CBL, SYCE2, PLD3, LRRC41, TOMM6, CALB1, PIP5K1B, SLCO2B1, MYO3A, RNF2, CD2AP, DDX3Y, ZNF507, ALPL, CYB5B, ACACB, PCDH17, PTPN5, NECTIN1, NXPH3, PLXNC1, CRACR2A, CARM1,
VRK2, USF1, ADGRB3, CPT1C, ERH, MIOS, CGGBP1, EIF2B2, TWIST1, ZNF316, NVL, EIF4EBP2, MAPK1, ACOT12, CHMP4C, SPIN1, SLC16A2, NOL4L, MRRF, CD68, SMPD4, ACKR2, GRIK1, CHKA, IL38,
TLX1, AP5B1, TLE6, HPGD, RUFY1, CYCS, FNDC3B, CDKN2C, KIAA0825, DNAJC16, ZDBF2, RBFOX1, B3GNT2, COX18, IL25, CLPTM1L, INTS10, GPR101, RFX3, CFAP90, RAB27A, MSX1, MTA1, POPDC1, MEF2A,
TXNDC11, ELMO3, PLEKHA1, ISY1-RAB43, SOX12, FUT2, TEKT5, PTPN1, SLC34A3, CLCA1, ZFP69, OR10C1, WTIP, PABIR1, FAM110C, ZNF25, IL10RB, NID2, NME8, ROBO4, TAF1A, LMO7, UBL4A, TNKS2, SAT2,
PRRC2C, RAPGEF3, ZPLD1, CFAP410, CCN5, CASR, KRT23, NSUN2, C3orf38, RALGAPB, UNC5A, XPR1, SERTM1, FOXJ3, LPL, KCNQ2, OLFML1, DOCK4, AP1S2, AIPL1, EFNB1, ALX3, CD1D, HSPA1L, SPATA32,
SNRNP40, CERS1, AP1S1, HNRNPF, PEA15, CCDC159, ANKIB1, ZMYND10, MRI1, HHEX, PDIA3, LIME1, NMI, THYN1, RAD23B, P3H3, DYNC1LI1, CRHR2, GTF2F2, CETN2, CILK1, PFKP, F2RL3, SSR4, RDH12,
YAP1, SST, GNPAT, RGS13, RRP9, GNAI1, CACNA1H, COMMD5, SRSF6, TASOR, PYROXD1, PCGF6, APLP1, LVRN, KLHL42, YIPF4, PRKG1, JPH4, SLK, ACAA2, SMG1, EIF4G1, METAP2, MESP1, RBM18,
WFS1, MRM2, GALNT18, TADA1, NOP16, HNRNPK, PAXX, DHCR7, PDXP, DEUP1

Low expression (719):
PDIA5, PHF7, LDLRAD4, NFKBID, UFSP2, ODAM, PGAP3, ADAD2, CXCL3, TNFRSF10A, YES1, KAT5, MMP27, COX15, ASB10, ZKSCAN2, SUOX, DKK4, SMCO1, RNF166, UBASH3A, RAB39B, SOWAHB, BCAR1, SLC61A1,
CCDC18, UBE2D1, FASTKD2, OR5J2, TRMT11, OR1D2, PHOSPHO1, MGAT5, CLVS1, KCNJ8, TBC1D8B, TONSL, RIPK2, ABCB9, SLC36A1, NANOS3, PDE12, TCIRG1, TAFA4, RTN4IP1, ZNF519, SOS2, DIP2B, FAM78B, SESN2,
METTL5, LIPM, C5orf63, SERF2, CPM, RADX, FTH1, PSMB9, CHST4, NPLOC4, TICRR, SPRR3, NDUFAF8, SH2D1A, ALPI, TRIM10, INTS12, GLI1, OSBPL1A, MGME1, CACNB4, CHPF, UBE2E2, H3C15, AQP9,
ZNF182, ACSS2, SNX6, ATAD5, H1-3, LETM2, PYGB, SUSD3, CDK2AP2, ZFYVE9, SPTSSB, ALKBH3, TTLL10, PSEN2, PLEK, RALB, GSR, CD3G, TP63, HECW2, TPD52L3, DDX19A, ACMSD, PATZ1, PTCHD4,
CNOT6, BLOC1S5, TRMT10A, WFIKKN1, SUSD2, NAGS, ATOSB, EDEM2, B3GAT3, GYS1, SPX, WWP1, ANO10, NDUFS1, OGFOD2, ZBTB7A, KNOP1, C6orf163, CYTH4, DAZAP2, MRPL47, SNAP91, CHTF18, LOC102723899, KDM5D,
FRY, ARID4B, NIPAL4, ITGA5, SYT15, CCL3L3, IARS2, VEGFB, LOC100129361, MS4A3, GEMIN7, ITGA7, ATP6V0E2, FN3K, CDAN1, FOXN4, N4BP3, B4GALT5, CDR2L, TTN, ADAMTSL4, SLC5A8, HCN2, WNT6, FAM8A1,
DGKI, VEGFD, THEMIS, ATP6V1H, PCYOX1L, STIP1, STXBP1, GPR75, G6PD, CREG1, GLRX, SHCBP1, MMP1, CD109, ZFHX4, KCNRG, NT5C1B, ADAMTSL3, FABP1, RNF144A, IGHMBP2, ATRX, C16orf78, HAUS2, C9orf72,
MAPK11, TMEM65, KNSTRN, CNTNAP1, APLP2, ZNF32, ZNF384, ITGA2, TMEM258, MRPL34, ZYX, STRBP, CST8, GTPBP8, NDUFAF5, MVB12A, UROD, C2orf42, KIF13A, LIPF, SCGN, SGO2, CERK, TPST2, COX7B,
POLR3K, IGSF10, BCAS3, APBB1, MYORG, HERPUD2, MAP3K8, GTSE1, DENND5B, POU3F4, MTARC1, ZFP1, ASAP1, CHAC2, NHLRC2, FMO3, HTATIP2, CDH12, WNT8B, NOC3L, FBXO24, ERN1, SLC20A2, SERPINA5, STOX1,
CCL13, AKR1B1, PLA2G3, TP53I13, ZNF106, TTF2, TRIM7, COL4A4, CATSPERD, ZNF707, PLCL1, RHOA, CEACAM19, LDAH, BACE1, SCRT2, CHFR, SESTD1, LOC390937, FKBP3, NFATC2, CACNG7, ZMPSTE24, HSD3B1, KRT71,
IL4I1, NR1H2, CLEC5A, CYB5D1, PANX1, SNRPD3, ISG20, TSPAN11, CORO6, GATAD1, LPCAT1, TLL1, SLAMF1, CA8, OR4K5, SYTL2, IFNLR1, PRKCH, SALL4, MRGPRG, TPPP2, BCLAF3, ZNF169, ZNF496, SNN,
HEXIM2, IGSF9B, CLYBL, RXYLT1, TIMM23, CHRDL1, IGSF21, ACTR3, CDKN1A, SLC5A1, ABCD2, DGLUCY, MXD1, CHCHD1, EXOC6B, PWWP2B, NTRK1, GPR149, ATL2, CDADC1, CRACR2B, PCSK7, TIMD4, SDF4, HAO1,
ISL2, MUL1, TSC22D3, SEMA7A, PHACTR3, DSTN, CYP24A1, DPT, MED18, PRPF18, MRPS28, DDIT3, HOXB3, GP9, UGGT2, ARSK, KLHL32, MARVELD3, SNRK, STK24, PPM1K, GRID2IP, PM20D1, RUVBL2, RPA2,
ZNF251, SLC25A3, TRIM16, LSS, EFR3B, SCN4B, CCDC28B, ANKRD34B, SFN, ZNF266, TMEM231, NALF1, MYRFL, NUPR2, GPR141, SNX19, NDUFB4, CDYL2, NOL7, DYNC1I1, SBF1, NXPH4, WDCP, GATAD2A, NOXA1,
KCNB2, SLC38A2, DLGAP5, OR1L6, EIF5A2, LIMS1, CMC2, TMEM266, GBF1, PKD2L1, KCNIP4, THAP12, COX5A, KBTBD12, CNTN6, IMPDH1, GREM1, MIX23, MED21, GHDC, IL15RA, HLTF, NUBP2, DAO, SLC22A23,
LOC101929469, MIA3, GPR179, TCF15, FAIM2, ZFP30, TUBAL3, PIGZ, MRPS10, REEP1, ZMYM2, UBE2D3, TRIM6-TRIM34, NHEJ1, KRT80, PAIP2B, KDM4D, CCNDBP1, DIPK2A, TRIP11, CCDC186, SNAP25, LSM10, ARHGEF10L, LOC100506944,
SCAND1, MEFV, TREML1, CXCR2, CCDC126, ACTL6A, LRRC8C, SLC23A2, PLEKHD1, MOB4, CARMIL1, LRRFIP1, PPL, DHDDS, RNF6, HR, RBAK, IBSP, PROP1, PJVK, DCX, PAQR8, ZNF142, GIMAP4, SIPA1L2,
BPIFB1, NT5C1A, VPS36, LBX1, GARIN5A, TBX3, MRPL19, LSP1, SHOC1, CAVIN4, PLIN1, ZNF628, SYDE2, MAP3K4, TEKTL1, LARP4, MBD2, PHLPP1, CPTP, RNF103, LRTM2, SMARCD2, PLEKHG1, ELOVL6, ANKS6,
GPRC5B, NODAL, COL11A2, ACP6, FMNL3, SLC20A1, ASB13, NFASC, DACH2, GCFC2, PIK3C2G, PLCH1, PCDHB8, HERC3, ATG7, NOG, SOX15, ADRA1D, NRBP1, FHOD3, PIK3AP1, SLC16A1, BLTP3B, CHML, MS4A2,
INTS11, DPYSL2, C1QL4, MARCHF11, PTP4A3, C5AR2, ST6GALNAC1, MRPL4, NUDT18, SUCLG1, SEPTIN2, LRIF1, CD300LD, HCN3, CXXC5, LANCL3, RALGAPA2, HIBCH, STAT2, SLC39A14, PTGER3, SLC27A5, DTX3, COMMD9, ITGB1BP1,
WDR20, PIRT, NDUFC1, PCDHAC1, LSG1, SEC24A, SH2D1B, CHRNA9, ASPNAT, DNAAF11, GRM3, LGI3, PSTK, GK, MEIOB, SETDB2, HOXB6, SNRNP35, SPAG11B, TNNI3K, ADARB1, UTF1, THNSL2, FLYWCH1, CEP128,
C1orf74, ACOT1, TADA3, OSGIN2, SYT2, UTP14A, NIPA2, TBCD, DUSP7, CDK16, PIGC, LOC101929327, ABT1, HPDL, TMEM247, PPP1CB, ST3GAL5, DAP3, POM121L2, PDE1C, CHMP3, HDDC3, PACSIN2, OFD1, NXT2,
EHMT1, CAST, SLC35E2B, COPRS, TBC1D23, CPSF2, GRHL2, SLC18A2, ARFGEF3, PSME4, C8orf76, NFE2L3, PDP1, CLUH, RASSF6, ADIPOR2, SRL, WARS2, COMMD1, PDCL, FAM170A, ELF2, KCNMB1, MAP2K4, UBE4A,
PANK4, HOXA6, SLAIN2, LDLRAD3, RPP30, PHKG2, SNX13, PCDHGA2, CHGA, SP2, GARRE1, RIIAD1, CABLES2, FBXO32, IDE, C18orf54, TSPAN17, RAD23A, KRT31, CPNE1, BICD2, NDUFAF2, PTPN9, GPAT4, NOL6,
AKR1D1, COG5, EML3, PFN1, ANGPTL3, MYRF, HSD17B7, DYTN, KLHDC8A, SPEN, PHYKPL, TRIP6, HIVEP1, GOLPH3, ATG12, KIAA0232, RPE65, GPR107, BEST1, FAM168B, MARCHF4, BICD1, RPS6KA1, STX17, CPVL,
DNAH8, TIMM21, SLC25A37, FAM221B, SFXN5, ACYP2, ST6GAL2, ABCF2, ARHGEF15, KRT32, PRR9, SLC7A7, OR2T8, PRKCB, BCL2L13, BRD7, NIPAL1, CNNM2, GPC2, PACSIN3, ANKEF1, IL7R, RNF220, USP18, MARCHF5,
PLEKHN1, BLTP1, ZBTB40, APBB2, KCNA1, SPR, IL1RAPL2, SLC16A8, SLC25A25, FKBP2, INPP5J, ZDHHC16, MEN1, NFAM1, F7, RCC2, MYADML2, VAPA, STX11, CCDC191, ASB5, DAND5, SEC14L4, NSMCE2, MYPOP,
SYNPO2L, THTPA, CCNL1, RASSF4, TTC1, ERC1, TP53INP2, EOGT, TOB2, TAB3, COX6A1, NDST4, MCC, SSU72, TPO, FUNDC2, MYO10, METRN, ZBED3, PKP3, NREP, PDE8A, CXCR3, STK38L, ZDHHC9,
KCNA2, PSMA5, PCDHGB1, ATP5F1C, TMEM169, S100A4, TANGO6, NFKBIB, MALSU1, SCRT1, KLHL7, DRD5, RHBDL2, NIPSNAP2, DEPDC5, CFAP97, EBPL, BSND, PIP5KL1

Gene set: Medial amygdalar nucleus, posterodorsal part, sublayer b
